# Thrb (thyroid hormone receptor beta)

Organism: Mus musculus
Source: TFLink, small- and large-scale evidence

Targets (109):
3110070M22Rik, Abcd2, Acox2, Adam17, Adcy7, Ado, Alkbh7, Ank1, Ankrd35, Ap1s2, Ap3m1, Apobec1, Arhgap23, Asb15, Bbc3, Bop1, C2cd5, Cacnb3, Camk2b, Ccnd1, Cd47, Cdc42ep1, Cggbp1, Chd3, Cldn12,
Coa5, Cyb561, Dab2, Dbp, Decr1, Dennd4b, Dhrs7, Dhx8, Dnai1, Dot1l, Dpf2, Eif4g1, Fam219a, Gatad2a, Gbe1, Gbp4, Gm10715, Gm10717, Gm10719, Gm10720, Gm10722, Gm11168, Gm16253, Gm21738, Gm6658,
Gpcpd1, Gpd2, Gpr146, Hif1a, Hip1, Hirip3, Hsf1, Ino80e, Irak2, Izumo1, Jun, Kmt2e, Kmt5c, Lgi4, Lhfpl2, Lpin3, Mafk, Mfsd6, Mlxipl, Msh3, Mtnd6, Ndufa5, Nsun3, Nt5e, Paics,
Pgk1, Pik3r2, Pmm2, Ppat, Rab34, Rab7b, Rin2, Robo3, Rrn3, Rrp12, Schip1, Sertad2, Sfi1, Sirt2, Slc44a1, Susd6, Tbcel, Tcirg1, Them6, Thra, Tle6, Tmem186, Tmem267, Tnfaip2, Trp53inp2,
Tshb, Ubc, Uck1, Ulk2, Unc50, Usp32, Wfdc11, Yju2b, Zfp677
